Organism: Candida tropicalis MYA-3404
Source: Gene Ontology annotations
Aspect: biological process
Evidence codes: IEA electronic annotation

Genes annotated directly (2):
- STP1 (Stp1p): acts upstream of or within, IEA
- STP2 (Stp2p): acts upstream of or within, IEA

GO term: positive regulation of protein catabolic process
Any process that activates or increases the frequency, rate or extent of the chemical reactions and pathways resulting in the breakdown of a protein by the destruction of the native, active configuration, with or without the hydrolysis of peptide bonds.
Identifier: GO:0045732
Synonyms: positive regulation of cellular protein breakdown; positive regulation of cellular protein catabolic process; positive regulation of cellular protein catabolism; positive regulation of cellular protein degradation; positive regulation of protein breakdown; positive regulation of protein catabolism
Parent terms: is a positive regulation of catabolic process; is a regulation of protein catabolic process; is a positive regulation of protein metabolic process
Regulates: positively regulates protein catabolic process
